Organism: Mus musculus
Source: miEAA, GO Annotations indirect mature

microRNAs (67):
- mmu-miR-374b-5p
- mmu-miR-568
- mmu-miR-466q
- mmu-miR-19b-3p
- mmu-miR-546
- mmu-miR-1195
- mmu-miR-486a-5p
- mmu-miR-494-3p
- mmu-miR-669m-5p
- mmu-miR-149-5p
- mmu-miR-214-3p
- mmu-miR-137-3p
- mmu-miR-18a-5p
- mmu-miR-592-5p
- mmu-miR-369-3p
- mmu-miR-687
- mmu-miR-324-3p
- mmu-miR-17-5p
- mmu-miR-466h-5p
- mmu-miR-410-3p
- mmu-miR-466m-5p
- mmu-miR-301a-3p
- mmu-miR-541-5p
- mmu-miR-30e-5p
- mmu-miR-425-5p
- mmu-miR-26b-5p
- mmu-let-7b-5p
- mmu-miR-148a-3p
- mmu-miR-696
- mmu-miR-3473a
- mmu-miR-217-5p
- mmu-miR-499-5p
- mmu-miR-181a-5p
- mmu-miR-205-5p
- mmu-miR-3089-5p
- mmu-miR-26a-5p
- mmu-miR-152-3p
- mmu-miR-344e-3p
- mmu-miR-325-3p
- mmu-miR-297c-5p
- mmu-miR-216a-5p
- mmu-miR-129-5p
- mmu-miR-297a-5p
- mmu-miR-20a-5p
- mmu-miR-335-3p
- mmu-miR-1192
- mmu-miR-466j
- mmu-miR-190a-5p
- mmu-miR-466f-5p
- mmu-miR-19a-3p
- mmu-miR-144-3p
- mmu-miR-365-3p
- mmu-miR-758-3p
- mmu-miR-495-3p
- mmu-miR-297b-5p
- mmu-miR-466l-3p
- mmu-miR-23a-5p
- mmu-miR-136-5p
- mmu-miR-669n
- mmu-miR-34b-5p
- mmu-miR-340-5p
- mmu-miR-713
- mmu-miR-15a-5p
- mmu-miR-21a-5p
- mmu-miR-344d-3p
- mmu-miR-7b-5p
- mmu-miR-9-5p

microRNA set: presynaptic membrane assembly (GO:0097105)
